# cataract 34 multiple types

Organism: Danio rerio
Source: Alliance of Genome Resources disease annotations
Evidence codes: IEA electronic annotation

A cataract that has material basis in variation in the region 1p34.3-p32.2.

Associated genes (1):
- foxe3 (forkhead box E3): implicated via orthology, IEA based on FOXE3 (Hsa)

Identifier: DOID:0110230
Synonyms: autosomal recessive congenital cataract 3; cataract 34 multiple types with or without microcornea; CATC3; CTRCT34
Parent terms: is a cataract
